Organism: Homo sapiens
Source: Harmonizome dataset DisGeNET Gene-Disease Associations
Set type: disease
Association: gene-disease associations curated from genetic association studies
Measurement: genetic association by data aggregation from genome-wide association and other genetic association studies

Genes (181):
SYF2, IL17D, NUP62, GFAP, CHRM3, TERT, FGFR2, MET, EML5, RPS10, TLR4, RNF19A, MT-CO2, PF4, HPSE, VPS51, TNFRSF9, TXNRD1, PTGS2, TGFA, PAX7, MAPK1, MMP12, GJA1, IL6,
IL18, VEGFA, PTGIS, BGLAP, CIMIP1, MTOR, IL10, AGTR2, EGFR, ERBB2, MAPK3, NOD2, PECAM1, MAPK14, CSF2, LDLR, TCF7L2, PON1, CCL2, NFAT5, ERN1, ACTB, ABCC1, WDHD1, CXCR1,
SQSTM1, PARP1, MSTN, UBR2, PRTN3, EML2, PRDX6, CCR6, MMP2, DDX53, ADAMTS1, ALCAM, MSH3, IL15RA, LECT2, AIMP1, FLT1, BRAF, DPP4, MVP, HGF, CEBPB, FGL2, IDO2, IL17A,
DCK, NOD1, ITGA5, DNASE1, RNASE1, IL1B, CXCL9, LRG1, MYDGF, DUSP3, CD274, KHDRBS1, SPHK2, MYD88, HSPD1, IL4, DLL4, ELMO3, PCNA, RNPEP, RHOJ, FGF2, KDR, CD82, CXCR2,
CCL20, PNPLA2, TSPO, CXCL8, FSD1L, ANO2, FLT3, ATN1, PTGER3, SDC2, ROBO4, CHST15, THBS1, FGFR1, CD9, UCN3, COL4A3, VCAN, ACAT1, MDM4, SOAT1, SIRT1, COL18A1, ADM, FSD1,
XPA, CASP3, TGFB1, IL15, NDST1, TLR7, POU5F1, EXTL3, SMUG1, GTF2H1, AIMP2, ZEB1, DCTN4, H1-0, FBXO32, CRK, XBP1, DLL3, PGF, ANGPTL1, IL27, IL2, FN1, AMOT, GPR65,
VASH1, IL33R, HIF1A, DESI2, AHSA1, GRAP2, RTN4R, KRT19, COL11A2, IDO1, SERPINF1, ANGPT4, CD40LG, POLDIP2, F2, TNF, PSMD4, MMP9, STAT3, BIRC7, EPAS1, CCN4, BABAM2, POMC, PPARGC1A,
IFNG, LGALS1, TIMM8A, DPYSL3, GLB1, CD209

Gene set: Carcinoma, Lewis Lung
Link: https://www.disgenet.org/browser/0/1/0/C0243038
